19802007-SuppTable1
Homo sapiens, Harmonizome dataset GeneSigDB Published Gene Signatures

Study: PMID:19802007
Link: http://genesigdb.org/genesigdb/signaturedetail.jsp?signatureId=19802007-SuppTable1
Set type: PubMedID
Association: gene-PubMedID associations by PubMedID of publication reporting gene signature
Measurement: association by data aggregation

Genes (60):
IRF4, F3, IFNB1, ADAR, IFNW1, IRF2BP1, IFIH1, IL20RA, HPRT1, IFRD2, IL2RB, IFNA16, IFNA8, IFIT1, SP110, IRF2BP2, IFI16, TTN, IRF7, CSF2RA, IFNA2, OAS1, IFNL2, IL15, IFIT3,
IRF1, IL5RA, IFNA1, IL31RA, IL22RA2, IL11RA, IFIT2, IFNA21, IFIT1B, IL4R, IL20RB, IFNL1, IL12B, CXCL10, IL3RA, IFI44L, LEPROT, IFNAR1, CRLF2, IFNLR1, CSF3R, IRGM, IRF8, IFRD1, IL13RA1,
IFNA4, IL10RA, IFNAR2, IFNK, IFNA6, IL21R, MPL, IFNGR2, MX1, IFNG
